Set: PMC10361959-41419 2023 5985 MOESM1 ESM.pdf-1620-ENSG00000196705 ZNF431
Species: Homo sapiens
Database: Enrichr library Rummagene transcription factors
Study: PMC10361959
Set type: gene sets mined from supplementary tables of open-access papers
Resource: https://rummagene.com/

Genes (25):
ASIC3, ATP13A1, BAG1, BPNT1, C8orf44-SGK3, CCDC97, EMP2, FRY, GET4, GLRX2, GMIP, ITGBL1, RGS12, RHBDD3, SCPEP1, SGK3, SMDT1, SUPT20H, TBC1D30, TGM1, TMEM62, TOE1, TRMT2A, VSIG10, ZSWIM3
